Organism: Mus musculus
Source: TFLink, small-scale evidence

Targets (1):
- Il2 (interleukin 2): inferred by curator [TRRUST]; PMID 29087512, 9547358

Transcription factor: Nfatc2ip (nuclear factor of activated T cells, cytoplasmic, calcineurin dependent 2 interacting protein)
